# Anxiety

Organism: Homo sapiens
Source: Enrichr library PhenGenI Association 2021
Set type: genes mapped to variants associated with a trait
Resource: https://www.ncbi.nlm.nih.gov/gap/phegeni

Genes (49):
- LINC00847 (long independently transcribed non-coding RNA 847)
- CYTH1 (cytohesin 1)
- IGSF11 (immunoglobulin superfamily member 11)
- CRPPA-AS1 (CRPPA antisense RNA 1)
- IL20RB (interleukin 20 receptor subunit beta)
- KLF12 (KLF transcription factor 12)
- HIVEP1 (HIVEP zinc finger 1)
- SMARCA2 (SWI/SNF related BAF chromatin remodeling complex subunit ATPase 2)
- RHBDL3 (rhomboid like 3)
- TRABD2B (TraB domain containing 2B)
- GRIA1 (glutamate ionotropic receptor AMPA type subunit 1)
- UBL5P2 (ubiquitin like 5 pseudogene 2)
- JAZF1 (JAZF zinc finger 1)
- CREB5 (cAMP responsive element binding protein 5)
- RNY1P5 (RNY1 pseudogene 5)
- RPSAP19 (ribosomal protein SA pseudogene 19)
- ASAP1 (ArfGAP with SH3 domain, ankyrin repeat and PH domain 1)
- DACT1 (dishevelled binding antagonist of beta catenin 1)
- LINC00474 (long independently transcribed non-coding RNA 474)
- LOC158435 (uncharacterized LOC158435)
- DMD (dystrophin)
- LINC00581 (long independently transcribed non-coding RNA 581)
- TRC-ACA1-1 (tRNA-Cys (anticodon ACA) 1-1)
- MSI1 (musashi RNA binding protein 1)
- LOC102800447
- PTPRD (protein tyrosine phosphatase receptor type D)
- LOC101927661 (uncharacterized LOC101927661)
- ADTRP (androgen dependent TFPI regulating protein)
- PTMAP8 (prothymosin alpha pseudogene 8)
- ZFP62 (ZFP62 zinc finger protein)
- UBTFL2 (UBTF like 2 (pseudogene))
- SOSTDC1 (sclerostin domain containing 1)
- CTNNA3 (catenin alpha 3)
- PPIAP7 (peptidylprolyl isomerase A pseudogene 7)
- AGPAT4 (1-acylglycerol-3-phosphate O-acyltransferase 4)
- DELEC1 (deleted in esophageal cancer 1)
- EMILIN2 (elastin microfibril interfacer 2)
- SOX4 (SRY-box transcription factor 4)
- TRIM77 (tripartite motif containing 77)
- PLCE1 (phospholipase C epsilon 1)
- RNA5SP279 (RNA, 5S ribosomal pseudogene 279)
- ELOVL6 (ELOVL fatty acid elongase 6)
- DSCAM (DS cell adhesion molecule)
- ATP6V0E1P4 (ATPase H+ transporting V0 subunit e1 pseudogene 4)
- LOC644838
- PLA2G1B (phospholipase A2 group IB)
- RNA5SP142 (RNA, 5S ribosomal pseudogene 142)
- DNAH17-AS1 (DNAH17 antisense RNA 1)
- RPL31P4 (ribosomal protein L31 pseudogene 4)
